Organism: Rattus norvegicus
Source: Gene Ontology annotations
Aspect: biological process
Evidence codes: IEA electronic annotation

Genes annotated directly (1):
- Tbxa2r (thromboxane A2 receptor): involved in, IEA

GO term: thromboxane A2 signaling pathway
A G protein-coupled receptor signaling pathway initiated by thromboxane A2 binding to its receptor on the surface of a target cell, and ending with the regulation of a downstream cellular process, e.g. transcription.
Identifier: GO:0038193
Synonyms: TXA(2) receptor signaling; TXA2 signaling
Parent terms: is a G protein-coupled receptor signaling pathway
